microRNA set: AAGGCAU
Species: Homo sapiens
Database: miEAA, miRBase Seed family mature

microRNAs (1):
- hsa-miR-3910
